# DMS 79

Organism: Homo sapiens
Source: Harmonizome dataset Klijn et al., Nat. Biotechnol., 2015 Cell Line Gene Expression Profiles
Set type: cell line
Association: gene-cell line associations by differential expression of gene across cell lines
Measurement: gene expression by RNA-seq

High expression (1644):
LOC284837, ATL1, TXNDC16, FRAS1, SOCS4, YLPM1, SOS2, ZNF738, RAB2B, ANKRD53, NBPF1, DOCK3, UNC79, PHIP, LOC100507437, ARID4A, BEX3, FAM13A, ATXN7L1, TMPO, LNPK, FLRT1, XPR1, DNAL1, PAFAH1B1,
GNG3, FBXO21, ZNF594, DNAH2, TUBGCP3, TUBA1A, NUMA1, TUBA1B, CCDC15, CIPC, H2AZ2, BRF1, FAM13A-AS1, LRRC37A4P, MAST1, ZNF708, TINF2, TULP4, FNBP1L, ZNF611, EXOC5, RALGAPA1, AKAP5, CHD8, PPP1R13B,
ZNF836, ZBTB8A, WDFY3, CACNB3, SVBP, ZNF436, DYNC1H1, ARHGEF19, SOX4, PBRM1, HNRNPR, SRP54, BSX, RRM1, SBK1, HDAC2, ZNF232, ARHGEF7, AMOTL1, SCD5, RASL11B, TLE2, MICAL2, ZNF254, PGM2L1,
SYNE2, IPO5P1, APAF1, ZNF714, GALR2, CCDC82, CAMSAP1, ALMS1, MSH2, MEST, ARID1A, CEP41, ZMIZ2, IRGQ, FAM168B, EXD2, IGSF9, MYO7A, TMEM151B, FAM117B, PPP4R3A, SPTB, SUPT16H, USP37, MCF2L,
EPC2, FAM168A, SYNJ2BP, OPA1, TOGARAM1, NRCAM, MBIP, MAP3K20, KHDRBS1, G2E3, ARFGEF3, CEP104, FAM111B, MTCL3, CHRM4, KLC1, KMT2C, SLC36A4, USP11, TECTA, BAZ1A, SP3, PGAP1, CDKN2D, CELF1,
SVIP, HLTF, ACVR2A, SANBR, ZNF430, KIF1B, CAMK2B, FAM161B, CCNE2, MOAP1, CASP8AP2, MAD2L2, C17orf100, NFIB, ZNF638, TOP2A, CROCC, ZNF675, FAM177A1, MARCHF7, GNB1, GPR137C, RTN3, ZNF10, ZNF713,
PSEN1, GPD2, FLJ22184, SPEN, TFCP2L1, CLSPN, VIPAS39, MARK3, OSBPL6, ICA1L, TLE6, AREL1, HP1BP3, THYN1, TP73, SLC9A3, CRHR1, WDHD1, DDX6, HNRNPUL1, DNMT3A, PACS2, CEP85, ARL6IP1, CARMIL3,
STMN1, PLEKHG5, TOPBP1, PER3, MAST2, STIL, PRRC2B, TRAPPC6B, HACE1, YKT6, ARMCX5, SRSF4, PARP1, ZNF681, KDM5B, C2CD3, NEURL1B, RNF38, ZNF362, TRIM36, UBXN7, FHOD3, RC3H2, DYRK1A, PPP2R5E,
ZNF776, CEP85L, UBR7, LRRC37B, PITPNM2, ZNF664, SCAI, NACAD, MAPK1IP1L, ZNF506, ITPR3, CCP110, LOC100294145, CABP7, BRPF3, GOLGA3, NCAPD3, LOC100506504, NUP160, EFCAB7, ENOX2, HYLS1, SLC9A3-OT1, MACF1, CUL5,
FCGBP, KIDINS220, BRSK1, MIR3917, USP49, TADA2A, ZBED5, ZSCAN9, MAPK8, ACAP2, CRTC1, PARP2, CHD5, LOC100272217, RCOR1, TLL2, MANEAL, SRRM5, TRAF3IP2-AS1, KLHL28, GSK3B, PIK3R3, ZNF136, RAB6A, CDK19,
NEURL4, ZNF431, PXYLP1, NUAK1, SC5D, LINC01128, CELF5, SEPTIN2, TMTC4, KIAA0753, HNRNPUL2-BSCL2, ZNF493, FANCM, ZNF253, MAP3K6, ZNF91, CKAP5, PRPH, ANKFY1, RALGPS1, SEMA6C, RNASEH2A, PAFAH1B3, GAL3ST3, AK9,
SPTBN4, MAP3K20-AS1, AP5M1, CACNA1I, ZNF428, MFSD6, PDIK1L, IQCC, DAAM1, BSN, TTC3, PHACTR4, ZNF100, ATF2, GCH1, FKBP3, RNF168, MARCKSL1, PUM1, DCHS1, RPL23AP53, GPRASP1, FOXO6, PITHD1, KMT5B,
TIA1, BAZ1B, KATNA1, PLS3, ZFR2, PHF12, LIN52, CCNP, ASRGL1, EEIG2, CDKAL1, CBL, VAMP2, KIF5A, BAZ2B, MTCH1, RTN2, MAGI3, PNMA1, GMFB, NYAP1, ZFHX2, CAMTA1, TIGD3, RIMKLA,
ZNF483, DEK, KCNN1, GDAP1, ZDHHC13, RIF1, ZNF260, RASAL1, APC2, ZNF627, EML5, GRIK5, KIF28P, RACGAP1, BSDC1, INCA1, MAPT, RELCH, ZNF75A, SNN, ZNF559-ZNF177, GEMIN2, GALNT18, ASTN2, GPRASP3,
GTF2A1, SUCO, TPX2, MAP4K5, BOK, KIAA1958, ADGRG2, ZNF268, NAXD, TEAD1, MTMR9LP, SYTL3, SNAPC3, LANCL2, NPHP4, LCA5, CDKN2C, H1-0, CRLF1, LOC150776, ZNF177, PCNX2, PPM1A, UBR4, TRIM9,
APLP1, RAP2A, FOXD2-AS1, KMT2A, KLHL7, ZBTB21, FOXD2, SYDE2, MED17, ZNF616, SCAF8, MAMSTR, EMSY, ORC4, ASF1A, COPG2, CREB1, SENP1, MAP2, BICDL1, CCNT2, TMEM59L, LUC7L2, REC8, FBXO5,
DPF1, ENO2, TOX4, DNMT1, TNFRSF25, TRIM33, PCM1, FANCF, DNAJC10, LCT, C18orf54, PAPOLA, PROCA1, TAOK1, REEP1, GPBP1L1, KLHDC10, BUD13, KMT2E, LINC02210, SOCS7, RCOR2, PSIP1, KCNH3, RNF214,
ZC3H14, DHRS4L1, JAG2, ACAD8, FAM76B, ARHGEF12, NAB1, ZNF680, NASP, TIGD7, DDHD1, CNFN, HUWE1, STRN3, FAM171A2, USP47, ZFP14, WHRN, WDR47, ZNF92, SMARCE1, SDHAP3, CARHSP1, DCAF5, C1QL4,
SEZ6L2, ING1, LOC100507373, MYLK3, SENP7, FAM111A, GOLGA2, ZNF180, KCNC4, APPL2, ADGRL1, FAM234B, SLIT1, ATXN3, HNRNPD, ZNF709, PLEKHA5, PGBD1, CACNA2D2, THAP8, RSF1, SYBU, QSER1, TMEM150C, ZBTB46,
ACLY, RBM18, SF3B1, ARID1B, ATP6V1D, C2CD2L, REV3L, ANKS1B, LOC646903, RFX3, SIPA1L2, MED25, MELK, ZNF93, PLEKHM3, SAMD1, SMARCA4, TSPYL4, POMT2, ABLIM2, ZNF48, PRR19, ZFP69B, ANKRD6, DVL2,
TLE5, GAB2, ANKRD65, DLGAP5, CHN1, CREBBP, PFN2, CKB, HECTD4, COL2A1, GRID2IP, ZSCAN16, LPGAT1, NBPF3, MTCL1, BRMS1L, AZIN1, PIP4P1, SESTD1, SMPD3, UBE2E3, RUFY3, KMT2D, UNC13A, GPS2,
EPOR, APC, KANSL1, DLG1, CBX1, FXR2, ZNF140, MSI1, TRIM46, H2AX, EXO5, CIT, EVL, XRCC5, RBM12B, ABI2, STXBP5L, FOXJ3, SPAG5, NCBP3, RGL3, ACIN1, SAP130, GDI1, ELAVL1,
HNRNPH1, RCC2, CDC42BPB, MVB12B, TSGA10, ZNF823, SMPD5, NPAT, GOPC, CEP57, SKIC3, TLCD4, ZFP30, ZFAT, KCNAB1, MEAF6, KLHL2, CDH24, BTBD6, REM2, ZNF441, PSMA3-AS1, SYN1, POLE, AKT1,
SEMA3C, COL9A2, TMPO-AS1, MTX2, COL11A2, ZNF644, CENPF, CLIP3, FAM24B-CUZD1, BSCL2, CELSR3, HNRNPU, TNRC6C, BTG3, ADCY5, SYNRG, VASH1, NEMF, C2CD5, ZNF726, PHLDB1, GPC2, ZNF358, BAG5, LOC100506257,
CYTH2, CEP97, RUNDC3A, ST7, NONO, SCYL2, IL18BP, TTC9, RPS6KL1, TTC39B, CDKN1B, ZNF605, SNX19, ZNF845, DOP1A, FBXO11, C21orf91, LINC00339, TEX30, CRIP2, ZNF436-AS1, BLTP3B, SIX4, PLEKHG2, ZNF780B,
MICAL1, SON, ARF2P, ZNF562, SLC39A9, NRXN2, MSH6, RAD21, SLC25A29, PCNT, ATRX, SRP9, PDS5B, BCL2L2, STAG1, VPS8, ERCC5, TMEM169, CDON, ATP6V0A1, ARHGAP33, RBFOX3, BEND3, NUDT14, NAIF1,
TP53I11, TTLL5, DLGAP3, TBC1D24, GPR19, ZNF620, ILF3, ST7-OT3, SIX1, KDM6B, PGF, MTOR, NAA30, GPD1, HMGN3, VPS26B, RADX, LIG4, LSM14B, TPPP, PJA1, PHTF2, ARG2, GID8, PDE6D,
NRF1, KDM1A, IFT122, SLC25A25, TARDBP, ZNF670, ARCN1, ARL6, RAB15, CAPRIN1, PPFIA3, PACC1, ZNF219, YWHAQ, ATP9A, HCN3, FARP1, DDX24, CPT1C, DLST, ZNF85, EPB41L5, FAM184A, ZBTB1, ATG2B,
ZNF833P, USP1, PCNX4, SYNJ1, ZNF28, GLB1L2, VCPKMT, GOSR1, ANO8, BIVM-ERCC5, BMF, MARCKS, ING5, TSNARE1, GFOD2, DTNB, RCBTB2, BMPR2, LRRC75A, AGO3, MAPK8IP1, ARMCX5-GPRASP2, ESPN, ZNF410, INTS4,
VAV2, CFAP410, VEZT, TIAM1, PNN, PPP2R3C, TMEFF1, FAR2, ANK2, SYT2, CHEK1, MBD5, CASC3, CEP162, SIRAL1, ZNF490, MLLT11, FNDC5, RTRAF, ZMYM3, TP53BP2, BRD3, TMEM198, PLXNA2, ZSCAN12,
NFRKB, CHAMP1, DYNC1I2, ATAD2, ZNF445, GPR180, FAM167A, KIAA0586, ZNF610, APOOL, CALM1, LOC100287015, VANGL2, ZNF324, SESN3, HMGN2, KPTN, CUL4A, LTB4R2, RPSA2, FIG4, ABCD4, TTL, RRAGB, BTBD7,
KLF11, TMED4, GOSR2, MADD, AP1G2, FZR1, DHX9, DLL3, SHPRH, ST7-AS2, LOC100507395, ZNF641, CERS4, SSH2, ATP6V0E2-AS1, GRB10, ZNF559, PAXBP1-AS1, ZC2HC1A, TMEM51-AS1, NPTXR, NDC80, LIG1, SPAST, STON2,
FBRSL1, NLRP1, SSX2IP, CLSTN3, NFYA, ANKS1A, HS6ST1, TM9SF2, SLC38A1, ZNF808, ANKRD10-IT1, H1-10, SNW1, DNAJB13, NUP188, SCPEP1, SGCB, ZBTB6, CNTROB, NUCKS1, ZDHHC17, DNAAF2, USP2, TROAP, COPA,
ATAT1, HINFP, CCDC154, SRCIN1, ZSCAN30, TCEAL9, SNX4, ZNF417, TTC3P1, CEP192, DNAJC3-DT, KALRN, PDZD4, EFCAB5, NRM, PIPOX, SNURF, REPS1, CIDEB, WTAP, SNRPN, ALG9, RERE, PANK4, GOLGA5,
ARL8A, GFOD3P, SORL1, RUBCN, RBM25, ZNF443, ATP6V1G2-DDX39B, POLD3, DNASE2, RAB11FIP4, DYNLT2B, HECTD2, CDH4, LOC148709, NAALADL1, ATG4B, CCDC183-AS1, ZBTB20, PLEKHH3, CCNK, ZNF250, SGO2, FRS3, WRAP73, RSBN1,
DDX39B, ZNF519, CAMK2N2, CLASP1, TLCD4-RWDD3, ZNF587, TTLL7, CEP170, MATR3, ZNF300, CENATAC, MGAT5B, TAF2, GPR107, MCF2L2, ZNF525, PDE2A, NAPB, GPR68, NCAPG2, MAP3K9, RAD51AP1, ARMC8, CSTF3, CCDC88C,
WEE1, ZMYM4, CPSF1, SUDS3, MPND, NSG1, SUSD6, TMEM145, PRDM11, ZNF669, BBS10, YY1, POLE2, CDK5R1, PTOV1, RAD21-AS1, G3BP2, SMARCD1, CACFD1, UST, CRACD, CRY1, TUBB2B, KLF12, ZBTB12,
EID3, RIMS3, CPSF7, GCDH, ZNF292, ZIC2, ZNF273, DMAP1, CDC7, ERCC3, PANX1, FKBP1B, SPIN4, PNPLA8, ZNF629, ICMT, STAG2, DYNC2I2, C11orf71, ZNF791, PHEX, PRPF40B, DNA2, ARL6IP6, LRRC8B,
SLC25A53, TSC2, C9orf72, PHF14, ABHD16B, FBXO45, CIC, NDRG4, PPME1, KDM4B, DPYSL2, RBBP4, ZXDB, TCF19, IRF2BPL, E2F2, PLCH2, SEPTIN3, TLCD3B, TMEM242, MED27, RAPSN, GTF2I, EIF4G2, NRL,
MFSD2A, PALM, INSRR, LOC100653137, CDC42, CGAS, DIRAS1, HECW2, LDB3, MTMR7, KIF2C, PHF19, ZNF785, SLC26A5, RCAN3, LINC00526, B3GNT5, PNKP, PAXBP1, HDAC6, LIN7C, ST7-AS1, MYLK2, CDH23, LRRC40,
TRPM2, YEATS2, RGS3, MNAT1, GNG4, FOXN3, SPTAN1, GPRIN1, SLC35E2A, SPATA7, SNRNP27, SRSF8, LPAR2, CDK2AP1, RALGDS, C7orf25, ZNF600, GPRASP2, DICER1, IPO5, LYRM2, CEP295, TCEAL8, HHAT, DOC2A,
DCUN1D2, TRIM17, CEP68, DONSON, TFDP1, CELF3, ZSWIM9, LOC643072, SS18L1, HNRNPUL2, RAB11B, PIMREG, PDCL, DYNLT1, DMPK, PCLO, ATP11A, HECTD1, ZNF213, SMC4, CACNA1G, FBXO42, TXLNA, CPNE5, CXADR,
SELENBP1, GRIN3A, ALKBH1, SPC25, MDK, SP6, ARHGEF9, GPR39, MUTYH, AKAP9, WDR20, LOC100130705, FUT1, AGAP1, ZKSCAN2, LATS1, EFNB3, DNAJC22, CHRNB2, BRD2, EFR3B, CDS1, C20orf204, PTPN4, NOL4L,
CDCA5, TMEM80, TET3, MYO9B, ZNF839, GPATCH2L, ZNF329, XXYLT1, ADAM22, TAX1BP1, KIFC1, HMGN3-AS1, KCNE2, ZC3H6, ZNF124, CPE, IL17RB, ZNF625-ZNF20, SENP5, MSANTD3-TMEFF1, CCDC183, LOC730101, AHDC1, REV1, UPF3A,
SNRNP200, KHDC1, ERH, ZDHHC21, HEATR5B, SFPQ, BMP8A, PRUNE1, SSBP3, SERAC1, RPRD1A, KLHDC2, ACER3, C2orf69, CERS6, FZD3, NRGN, ZNF480, PTPRS, FSD1L, TUT4, PIGZ, ENO3, MAN1C1, WNK2,
SDR39U1, ZFP90, ACER2, ZNF607, ARL9, SAPCD2, CAVIN4, SOS1, PTOV1-AS1, CHRNA3, MAGIX, CABLES2, SP4, FAM219A, ACOT7, TET1, ZNF701, BICRA, TNS1, DZIP3, PHF8, LOC148413, USP30, UHRF1, ACBD3,
TCP11L1, UCP2, DGKZ, PARD6G, ZNF558, LOC100129148, ZBTB5, TFR2, WDR53, BCORL1, LOC554206, DDX23, ZNF732, PLEKHJ1, LTB4R, RSPH4A, ACYP1, ZNF117, PLEKHG4B, JPH4, FADS1, FBXW2, NCOA6, RTEL1, PHF6,
VAPB, SPATA31H1, RPA1, CADM4, ZBTB22, COCH, RAB3B, PAK6, RBM23, LINC00294, PRKRA, RCAN1, CSDE1, WDTC1, RNGTT, CEP250, CASP2, LOC730098, MAP6D1, COQ6, CKAP2L, PDE7A, SLF1, LOC338667, LPIN2,
HSPA12B, ZNF678, STMN3, MT1F, CCDC150, ACAA2, TPP2, FBXL16, WSB2, LYPD1, LOC642852, SIN3B, LOC100506985, CFAP57, CEP128, DISP2, SIK3, TMEM151A, KLHL9, MPP2, DNAJC6, TCAF1, AKAP3, CBFA2T2, E2F3,
PTPRN, SAFB, PLEKHA1, CAMSAP3, GXYLT1, MTURN, SYT7, CHFR, ZNF30, ZNF442, SYTL1, SCG5, PRKCZ, LZIC, BEGAIN, BAG6, RSPO1, DCAF11, ZSCAN26, ZNF320, ATXN7L3B, SMAD4, MYO1D, EPHA10, ATAD2B,
CMA1, ZNF137P, SHKBP1, SLC4A8, INO80E, ZNF302, MAP1B, TMEM260, NINL, MTHFD1, ZYG11B, KANSL1L, MIR570HG, SMARCAD1, ZNF440, NUP214, KIAA2013, RAB30-DT, CEP70, FLVCR2, PKN1, NBEA, EPB41, MUM1, SF1,
MTX3, ANKRD17, RASD1, PPP1CB, ERV3-1, RAD54L, CCDC30, KDM2B, C1QL1, CLCN6, NDUFC2-KCTD14, TMEM65, TTC5, UCK1, PODXL2, KLF7, LOC100506071, PPP2R5C, SLC17A7, GDAP2, ZNF112, ZNF653, LOC100507412, PAXIP1-DT, AGO4,
KIRREL2, PRKACA, COPG1, HIVEP2, SLC35E2B, ZNF439, GPR162, GMEB2, DLG3, C11orf58, BRD3OS, EIF4G3, APBA1, PRDX2, EPM2AIP1, VWA5B2, ZSCAN31, BTBD3, ZNF497, INTS7, PIM1, ABAT, CACNA1A, RBBP8, MAGED1,
COPB1, EXPH5, CREBZF, JRKL, PLXNA3, SLC60A1, MYO5B, ACTA1, TNKS, PJA2, DNAJB5, GPHN, VPS45, BRWD3, KAZN, RHOBTB3, SLC46A1, ATG4D, FAF1, MEGF8, SLC8A2, GRIN2C, EDARADD, HES6, ADGRB2,
LDLRAD4, EMILIN3, TLCD5, SUPT3H, CASTOR3P, PPP1R12B, FAM131B, SYP, LOC100128164, KNDC1, MIR4749, LENG1, GNAZ, APBB1, MEX3A, FAM241B, PCGF2, CDCA8, MAGEF1, MTCL2, ZNF44, VASH2, SPTY2D1, LRRC1, SRRT,
CCDC171, ZNF766, PAK2, ADPRHL1, ALMS1P1, GAREM1, MSMP, PSMA6, KIAA1586, ACBD7, ZNF646, SMYD3, ARHGAP39, EFNA2, SMPDL3A, ZNF527, PSD, FZD1, TMEM44, RLIM, RND2, CEP170B, ARHGEF40, HDAC4, BCL2,
LRRCC1, IFRD1, GNPTAB, ZNF227, ZNF84, TCEA3, ZNF107, POGZ, LAMP1, ZNF14, HSD11B2, RAB40C, MRTFB, CLSTN1, SLC30A3, FAAP20, LMF1, GABARAP, USP48, POGK, PPP1R3E, TSPAN9, ZNF704, ATP1A3, LOC100288152,
BRSK2, HDGFL2, UBE4A, CDC42BPA, SUZ12P1, MFAP2, PASK, PRDM2, TRRAP, MTA1, ZNF211, ZNF24, CFAP221, MEX3D, FBXO25, FYTTD1, MYBPC2, INIP, WDR7, PRDM10, ZNF532, ZMAT5, C18orf32, SPTBN5, JUND,
ANKRD12, CACNB1, DFFB, NAA40, HNRNPA2B1, NKAIN1, HMGB3, H3-3A, TMPRSS6, LOC100507656, ASAP3, PIP4K2B, MIR4793, ASB16-AS1, GPATCH8, BCL6, MTMR2, INKA2, RAB3A, CSTPP1, STRBP, HMGN1, RAPGEF4, BRME1, ACTR10,
BAHCC1, LOC100506606, RFC4, CCNT2-AS1, HIGD1A, RNF19A, CCNG2, TMEM121B, PDE4C, LTBP4, STAT5B, CARS2, METTL4, IQCB1, CHMP7, CLPB, MED13L, CTTNBP2NL, HNRNPDL, INPP5J, ZNF764, AKAP8L, ZNF8, AHI1, UNC13B,
TEAD2, ZNF618, AGO1, SNTB1, L2HGDH, HHEX, NDUFC2, PRMT6, WDR62, DIDO1, LRTM3, FBXO34, C21orf91-OT1, ARID2, QTMAN, HYOU1, KAT8, SEC31A, ARHGEF10L, MSL1, MEGF6, NEU3, TAF11, C1orf216, ZZEF1,
FADS2, FUT8, STRN4, TRIM24, ASB3, ZFYVE26, ATAD5, ARHGAP35, LOC113230, CAMK1D, FIGNL1, KCTD7, ATP6V1G2, HNRNPM, LMNB1, SARM1, BEND7, PPP1R2, FUBP3, STX12, UBE2S, CHN2, SNX6, PDPK1, UBQLN2,
UBE2T, LRR1, FIZ1, GSE1, ZNF765, DNM1, NFATC1, DMAC2L, KMT5C, PTBP1, FUS, HAUS1, PHOSPHO2-KLHL23, ZNF3, LOC646999, NRDE2, CDCA4, ZNF236, PPM1E, RGP1, MAML1, GPR75-ASB3, ZNF850, LRRC37A6P, SYNE3,
FAM20B, FAM167B, STPG1, AGL, CEP83-DT, SMAD2, KIF4A, TCP10L, DCTN1, ADCK5, LPCAT1, ASPM, CASD1, ZEB1-AS1, KDM4A, NYNRIN, UPF1, MPHOSPH9, XRCC1, ZNF146, PRXL2B, ARID4B, DHDDS, PAIP2B, EXOC3L1,
ZNF114, CDC16, USP31, LAMP3, DENND4C, KNTC1, ZNF326, MACO1, HSP90AA1, LSM8, IFT81, FMR1, LINC01089, CDK5RAP2, STK38, BTBD10, PPP1R26, PIANP, ATXN7L2, AFDN, KLHL23, FAM120A2P, NKIRAS2, OSBP, FBXO3,
NSD3, DHPS, HNRNPA0, QSOX2, SMAD9, ZNF160, ZBTB26, ANKRD36, SH3GLB1, EHMT2, SNX15, DOCK9, SPOPL, CNIH2, SEPTIN11, RAB20, NEB, MRE11, JPH3
